Organism: Mus musculus
Source: Enrichr library KOMP2 Mouse Phenotypes 2022
Set type: genes associated with a phenotype
Resource: https://www.mousephenotype.org/

Genes (10):
Arg2 Brinp3 Btbd7 Krt27 Krtap8-1 Mbd1 Prss35 Pstpip1 Rnf14 Zc3h8

Gene set: Lordosis (MP:0000162)
